apical protein localization
Aspergillus nidulans FGSC A4, Gene Ontology annotations

Any process in which a protein is transported to, or maintained in, apical regions of the cell.

Identifier: GO:0045176
Synonyms: apical protein localisation; establishment and maintenance of apical protein localization; establishment and maintenance of protein localization in apical part of cell
Parent terms: is a intracellular protein localization
Aspect: biological process
Evidence codes: IMP mutant phenotype

Genes annotated directly (3):
- teaA (protein teaA): acts upstream of or within, IMP PMID:18003978
- kipA (protein kipA): acts upstream of or within, IMP PMID:18003978
- teaR (protein teaR): acts upstream of or within, IMP PMID:18003978
